Organism: Homo sapiens
Source: miEAA, miRTarBase mature

microRNAs (1):
hsa-miR-324-5p

microRNA set: NME3
